Organism: Homo sapiens
Source: Enrichr library Rare Diseases AutoRIF ARCHS4 Predictions
Set type: genes associated with a disease
Resource: https://amp.pharm.mssm.edu/geneshot/

Genes (200):
SQOR, GBP2, NCF1B, CCR5, LITAF, LILRB1, TNIP1, HK3, ADORA2A, NADK, FCER1G, MPEG1, NFKB2, ADA2, SLC15A3, SECTM1, DOCK2, CASP5, RNF149, CASP4, ISG20, SOCS3, SLC43A2, ELF4, LAPTM5,
TNF, GPSM3, VAV1, CD48, IFNGR2, PARP12, RELB, HLA-A, CYBA, SLC2A6, OAS1, LILRA6, LCP1, ARHGAP25, NFKBIE, FMNL1, CORO1A, SIGLEC1, MYD88, TOM1, IFI30, IRF9, WAS, TNFRSF1B, ARRB2,
PARP14, TRIM25, ARHGAP30, ARHGAP45, CCRL2, CTSS, CYTH4, SPI1, ADGRE5, CD40, ACSL1, SOD2, MOB3C, MX2, FGR, TRAF1, STXBP2, IL6R, MYO1F, TBXAS1, THEMIS2, CD274, LGALS9, IRF5, IL17RA,
PSAP, IRF7, LILRB4, RNF19B, SBNO2, IFI35, CD4, PPM1M, AQP9, NLRC5, GPR84, OAS2, CD53, ADAM8, LRRC25, GPR132, VASP, EMILIN2, NCF1, OASL, ARHGAP27, TLR2, STAT6, HCLS1, FERMT3,
EHD1, TAP1, PRKCD, VSIR, PLAUR, DHX58, RASSF5, EPSTI1, PTPN6, PIK3R5, TICAM1, PIK3AP1, EFHD2, FCGRT, IL1RN, ZC3H12A, PLEKHO1, MYO1G, SMAP2, GMIP, CYTH1, OGFR, TYMP, PFKFB3, ARPC1B,
ADGRE2, OSCAR, HLA-E, CCR1, TLR8, EVI2B, ICAM1, NFAM1, C5AR1, PLEK, APOL3, MSC, CASP1, IRF1, AP5B1, TNFRSF14, TCIRG1, LILRB3, LILRB2, PARP10, NPL, PPP1R18, SIRPA, TNFAIP2, APOBR,
AMPD3, SLAMF7, NCKAP1L, MGAT1, UNC93B1, PLCB2, TYROBP, HELZ2, CTSZ, PTAFR, CEBPB, NOD2, CSF2RB, HLA-B, PIM3, STX11, RIN3, MAN2B1, LSP1, MYO9B, GRAMD1A, HCK, CLEC4E, RHOG, LCP2,
CD68, NINJ1, MMP19, ARAP1, BCL3, NCF1C, NFKB1, SIGLEC9, HLA-DRB1, IFIT3, C3AR1, ITGAX, AOAH, GRN, RPS6KA1, NCF4, PLEKHO2, WIPF1, SLAMF1, IL10RA, LYN, ELL, NCF2, TNFAIP8, PILRA

Gene list: Listeria infection
